Organism: Homo sapiens
Source: DisGeNET, all sources
Class: Neoplastic Process

Score below 0.1, mostly text-mined (25):
BRAF ALDH7A1 CCND1 CDKN2A E2F4 FABP7 IFNG IL1B CXCL8 KIR2DL3 KIT MDM2 MTAP NF1 NPY NRAS PLD1 TAFAZZIN TFAP2A TP53 VIP YAP1 ZNF668 MIR191 MIR933

Disease: Superficial spreading malignant melanoma of skin
UMLS: C0334438
